Structure: symmetrical commissure
Species: Drosophila melanogaster
Database: Alliance of Genome Resources curated wild-type expression
Description: A symmetrical CNS tract that crosses the midline.
Identifier: FBbt:00005103
Parent terms: is a commissure
Child terms with annotated genes: larval anterior commissure (13); larval posterior commissure (13); brain commissure (15); ventral nerve cord commissure (20)

Genes expressed here (24):
- 5-HT2A (5-hydroxytryptamine (serotonin) receptor 2A): (third instar larval stage, in situ reporter) PMID:17443822
- Abi (Abelson interacting protein): (embryonic stage 17, immunohistochemistry) PMID:19675132
- comm (commissureless): (embryonic stage 14, RNA in situ) PMID:19325078
- Cyfip (Cytoplasmic FMR1 interacting protein): (embryonic stage 17, immunohistochemistry) PMID:12818175; (embryonic stage 15, immunohistochemistry) PMID:12818175; 6 more
- dlp (dally-like): (embryonic stage 16, protein expression) PMID:15043815
- Fas1 (Fasciclin 1): (embryonic stage 15, immunohistochemistry) PMID:1638985; (embryonic stage 14, immunohistochemistry) PMID:1638985; 3 more
- Hem (HEM-protein): (embryonic stage 14, immunohistochemistry) PMID:15385157; (embryonic stage 16, immunohistochemistry) PMID:15385157; 1 more
- HSPC300 (Haematopoietic stem/progenitor cell protein 300): (embryonic stage, immunohistochemistry) PMID:17894861
- Lar (Leukocyte-antigen-related-like): (embryonic stage 13, immunohistochemistry) PMID:1657402; (embryonic stage 14, immunohistochemistry) PMID:1657402; 5 more
- nrv1 (nervana 1): (embryonic stage, western) PMID:7540667
- nrv2 (nervana 2): (embryonic stage, western) PMID:7540667
- p130CAS (p130CAS): (embryonic stage 15, immunohistochemistry) PMID:17537798
- Poxn (Pox neuro): (embryonic stage 16, in situ reporter) PMID:15657595
- Ptp10D (Protein tyrosine phosphatase 10D): (embryonic stage 15, immunohistochemistry) PMID:1657402; (embryonic stage 15, immunohistochemistry) PMID:19675131; 6 more
- Ptp99A (Protein tyrosine phosphatase 99A): (embryonic stage 15, immunohistochemistry) PMID:1657402; (embryonic stage 15, immunohistochemistry) PMID:1657401; 12 more
- SCAR (SCAR): (embryonic stage 14, immunohistochemistry) PMID:15385157; (embryonic stage 15, immunohistochemistry) PMID:15385157; 1 more
- Sdc (Syndecan): (embryonic stage 16, protein expression) PMID:15043815
- Ser (Serrate): (embryonic stage, protein expression) PMID:1840519
- sli (slit): (embryonic stage 14, immunohistochemistry) PMID:17565966; (embryonic stage 13, immunohistochemistry) PMID:17565966; 5 more
- spg (sponge): (embryonic stage 16, immunohistochemistry) PMID:21283588; (embryonic stage 13, immunohistochemistry) PMID:21283588; 3 more
- Src42A (Src oncogene at 42A): (embryonic stage, RNA in situ) PMID:18539923
- Syx1A (Syntaxin 1A): (embryonic stage, immunohistochemistry) PMID:7834751
- Tig (Tiggrin): (embryonic stage, immunohistochemistry) PMID:7924982
- trio (trio): (embryonic stage, immunohistochemistry) PMID:10798397

Further genes annotated to more specific terms (42):
alphaTub67C, alphaTub84D, Apc, Appl, arm, bif, CadN, Cam, Con, dlg1, drl, Drl-2, Eaat2, ena, Eph, esn, fra, l(2)gl, lab, Lac, NaCP60E, Nrt, nSyb, Octbeta1R, otk,
Pak, Pdf, Pdfr, peb, per, ple, Rnp4F, robo2, scrib, sNPF, Ten-a, Ten-m, tim, Toll-6, Toll-7, Unc-76, Wnt5
